Organism: Danio rerio
Source: ZFIN single-gene phenotypes, by affected structure or process
Aspect: biological process

Genes whose perturbation gives this phenotype (2):
- mpi (mannose phosphate isomerase): (increased occurrence) WT + MO1-mpi ZDB-PUB-120909-7
- pmm2 (phosphomannomutase 2): (increased occurrence) WT + MO2-pmm2 ZDB-PUB-120909-7

Phenotype: lipooligosaccharide catabolic process
The chemical reactions and pathways resulting in the breakdown of lipooligosaccharide.
Identifier: GO:1901270
Synonyms: lipooligosaccharide breakdown; lipooligosaccharide catabolism; lipooligosaccharide degradation
Parent terms: is a carbohydrate derivative catabolic process; is a lipooligosaccharide metabolic process
